Organism: Homo sapiens
Source: DisGeNET, all sources
Class: Laboratory Procedure

Score 0.1 to 0.3 (11):
CD68, GCKR, POLR2A, SHBG, TP53, MPDU1, SLCO1B1, BAIAP2L1, OSBPL1A, JMJD1C, NR2F2-AS1

Disease: Sex hormone binding globulin measurement
UMLS: C0202218
